Curated Gene Ontology annotations of one organism
Evidence codes: IDA direct assay

antibiotic biosynthetic process (biological process, GO:0017000)
- aziB1 (5-methyl-1-naphthoate 3-hydroxylase): involved in, IDA PMID:20485749
- aziB2 (3-hydroxy-5-methyl-1-naphthoate 3-O-methyltransferase): involved in, IDA PMID:20485749

methylation (biological process, GO:0032259)
- aziB2: involved in, IDA PMID:20485749

O-methyltransferase activity (molecular function, GO:0008171)
- aziB2: enables, IDA PMID:20485749

monooxygenase activity (molecular function, GO:0004497)
- aziB1: enables, IDA PMID:20485749

Organism: Streptomyces sahachiroi
